PMC5442765-SCT3-6-0748-s002.xlsm-Up In W B-Unnamed 7
Homo sapiens, Enrichr library Rummagene signatures

Study: PMC5442765
Set type: gene sets mined from supplementary tables of open-access papers
Resource: https://rummagene.com/

Labelled up (927):
P4HTM, SH3BGR, TENT5A, ZMAT1, CGNL1, RUNX3, NUCB1, ASXL3, MAGEH1, ADAD2, CPE, BNC2, CALR, FAM117B, FOXD4L4, DYNLRB2, AMIGO1, ATP6V0E2, MAN1C1, TBC1D30, TIMP3, UGT2B11, FOXQ1, ZSWIM4, ATP6V1G2,
ASS1, FAM131B, ZNF107, NCAM2, FGF17, DRC1, L3MBTL3, HNF4G, ALDH3A1, TNFRSF10C, NGRN, GPR132, EPHX1, PAMR1, FBLL1, TSHZ3, PROX1, BMF, COL14A1, FYB2, TFAP4, RIPOR2, SNCG, SUSD4, IQGAP2,
FRMD8P1, TLR3, B4GALNT2, HGFAC, CYFIP2, OCA2, RGMA, ATOH8, ZBBX, BEX1, STRA6, N4BP2L1, WTIP, RSPH1, SLC6A16, GBP3, CTSD, PLSCR4, BEX2, DLGAP3, FTH1, VXN, CSF3R, PCDH18, DCT,
RPP25, TMEM150C, SYNM, PDIA2, NANOS1, ADGRL3, ITLN1, GADD45G, BAALC, FOLR1, FAM50B, PIK3IP1, LGI3, PCDH9, SQSTM1, BMP2, EDN1, GOLT1A, CCDC80, NWD1, MYLIP, SLC29A4, ADHFE1, LHX6, C3,
MME, WNT4, CCDC154, DUSP8, NEFH, BRINP1, SULT1E1, QRICH2, HSPA1B, ARRDC3, TLN2, PKHD1L1, SYNDIG1, RGS16, SLAIN1, TMPRSS2, GSTA2, ZNF853, GGTA1, TFRC, MUC21, CD200, SLC12A5, KCNJ2, PKN1,
ADAMTS9, APOL1, B3GALT5, ZNF667, POU2AF3, ATP9A, RDH10, BGN, DNAJA1, PPM1E, LBH, UCHL1, CCNB3, DPYSL4, APOL2, RNF150, BCAS3, UGT1A1, ASPRV1, PHEX, CLCN7, HEPH, HLA-DOA, DUSP10, NIPSNAP3A,
CYP7B1, VWCE, CHRNB4, LOXL4, VSIG10, ENPP4, CHRNA7, ARHGAP28, CYP2B6, BTC, KCNJ11, HS3ST4, STOX2, DCLK1, KLK13, RBCK1, TWIST1, DNAAF8, SRRM3, GPR27, TMEM38A, MVB12B, ADAMTS5, TMEM240, SRL,
PKNOX2, PLEKHD1, ALDH3B1, NR3C2, B3GALT6, RGS11, RTP4, BMP7, ATP1A2, GPD1L, TNFRSF10A, ISG15, FMO2, EDAR, DNAH12, NPC1L1, SLC2A10, FAM181B, SLC40A1, HSP90B2P, HECW2, LRP3, RAB3A, LGALS7B, FAM171B,
NR4A3, CAMK1D, KLK7, LMAN1L, EDIL3, CPLX1, ALDH1A3, RPS6KA6, MAB21L1, SYTL5, ALOX5AP, RCSD1, CHST12, NBEA, ALDH2, ZNF239, ASIC4, ADAMTS1, BCAT1, DTX4, PLAAT1, C2, SLIT3, GBP1, APOD,
WDR81, CCDC13, LIF, PRICKLE1, TMEM170B, ZNF454, PEG3, RASGRF2, HSD17B14, NTN1, PYCR1, BBLN, CFAP43, BEX4, GGT6, WDR86, CLGN, GPR179, KRT86, ZFHX2, ZNF488, GCNT3, AOC3, KLK10, C1S,
MADCAM1, IL18R1, NAP1L2, RCN1, CCDC85A, TMC6, DHRS3, L3MBTL4, PTPRU, TP53INP1, CNNM2, SNTB1, YPEL2, CIITA, NRTN, CXCL16, TNFRSF10D, COL4A4, SOX6, IFIT2, FAM13C, STOM, FRAT1, SLC38A5, KCNJ5,
UGT2B4, GULP1, VSIG2, ABCA1, TMEM132A, IDH1, CACFD1, TRIM31, ABHD15, BCAS1, CHRFAM7A, GSTA1, HAS2, TP53INP2, GHR, KCNG1, CHL1, PARM1, SAP30L, CASP5, RNF152, HS6ST1, TNNC1, SATB1, CHST2,
SIX4, FAM110B, LRRC39, EEPD1, SV2B, FAM20A, NDN, LGALS7, RELB, RASD1, SDC2, BEND7, EPHA6, ERN2, ITLN2, HLA-DRB5, SBK1, ZNF729, HAAO, KCNQ1, TBCEL, HLA-DRB4, MSX2, CREG1, RAB26,
RBM11, FZD10, VMO1, FOXO6, IFITM10, GARIN4, NPTXR, FLNC, BCOR, TM6SF1, GPC4, ACKR3, CHRNA3, CDH15, CA11, ABCG1, KCNK3, EPB41L1, EPB41L3, CROT, AMZ1, PRDM16, SHH, SOX4, IFIT1B,
VTCN1, ALDH8A1, CILP, ATG9B, KMO, NR6A1, MYOZ1, SLC1A3, SPATA25, GAS1, ENPP2, ISOC2, SSR4, RRS1, GPX2, THSD7B, RIPK4, NKX3-1, ALOX5, LCN2, FMOD, REN, ATF7IP2, PRKAG3, FAM227A,
ADRB1, CAMP, MMP15, TLR2, GAS2L2, RAI2, REPS2, ERAP1, SERPINF1, UGT2B15, BID, KRT4, PIERCE1, PRSS22, SHISA4, TMEM132B, NEURL2, PBX1, KSR2, THEM6, MEX3B, PLPP3, KRT7, TMEM217B, CCDC178,
MMP13, HMGCS2, PWWP3B, FREM1, PLXDC2, MUC19, NDRG2, ASB12, MPPED2, CRELD2, ATP8A1, STRC, CNTNAP2, LAMB2, SLC30A10, FOXD2, DCHS2, DNAH7, GJB1, SLCO1B1, CTSO, LSMEM1, LAMA1, RHOU, EYA4,
LRRN1, KLK8, SCPEP1, TSPAN8, TTC6, CCNJL, PPARGC1A, GABRQ, NTN4, RNF207, CABLES1, TTC23L, AMTN, LTK, COLQ, CNTN3, CNNM1, CASTOR2, WNK3, WFDC2, ATP1A4, SCX, TMPRSS11A, NDRG4, APOL3,
TUB, SEMA5A, HYOU1, CTSF, POPDC1, TRPV6, ACSM3, DACT1, CASQ1, PODXL2, GABARAPL1, FITM1, GSTA5, THSD7A, BEND3, LZTS1, ILDR1, CLCN1, SERF1B, LGSN, PDGFD, MAGT1, TJP3, MRAS, CHST1,
CITED1, ZNF423, ZNF169, MAPK8IP2, SCN3B, SIRT4, PDXP, KCNJ9, ARID3C, PDLIM1, CAVIN2, HLA-DRA, HLA-DMB, ZFP14, ZSCAN2, TRMT9B, CCDC158, MX1, CFB, ZMAT3, TMTC4, TLCD4, GPRC5C, MARVELD3, CCDC152,
RAB15, TDRD9, CYP4B1, HSD17B3, GPR35, NOXA1, AOC1, KRT13, SGCG, ST3GAL1, ABHD1, ADAM23, PRR5, ACSS3, CNNM3, HSP90B1, MILR1, CNR1, FCGBP, PLAAT3, ALDH3A2, TTC17, TSPAN33, FAM184A, IER5L,
UGT2B7, RAB31, LCA5, ARHGEF33, TMEM217, GABARAPL3, HYAL4, PSCA, IL12A, UGT2B17, DMGDH, KCNIP4, NKAIN4, CEACAM19, ELF3, RASSF10, MGAT4A, IQUB, TGFB2, KLHL24, SLC22A3, TMEM47, ZDHHC15, TP53I11, MIOX,
GPNMB, INSYN1, USP44, MX2, EDA2R, NEK5, CREB3L1, SLC30A2, ARHGAP26, WFIKKN1, ALDH1L2, PPM1H, PPP1R9A, NUCB2, FAM149A, ANGPTL7, SYTL2, TNFSF10, PDIA6, ZSWIM5, PIK3R3, SLC7A2, SLC24A3, COQ8A, NMNAT2,
SLC44A4, ISM1, TDRD6, ACE, PLPP2, KIF7, TMEM220, FOXF2, CYP39A1, CYP27A1, BAG1, HLA-DMA, CBX7, GYS2, UGT2B10, ERICH5, HSPA1A, FOXD4L3, LGALS4, DLL1, CSF1, SLC46A1, RGS22, ZNF91, HOXA5,
PDK4, MUC20, TMC4, FOXD4L5, TBX15, DOC2B, PTPRQ, ACVR2B, FOXD4, RGS9BP, CMTM4, MAT1A, RHPN1, PPM1L, SLC46A3, TEKT5, FLRT1, THBS2, CYP2U1, NEO1, OS9, CACHD1, ZGLP1, NEURL3, GDF15,
SERF1A, PTPRD, PRSS27, PREX1, SERPING1, FRAT2, CLCA4, SAMD12, IKZF2, PLEKHB1, CYP4F3, GPX4, RASGRP3, SEMA6D, UNC93B1, GPR85, MPP2, PSAP, SLC1A2, HLA-DRB3, SLC43A2, FGFR2, RASGEF1B, ERO1B, CCPG1,
SCN9A, NEBL, PRDM12, SELENOP, MCOLN1, APOL4, PPP1R3F, PARD3B, VAV1, LCN12, FAM43A, TNFRSF10B, NPL, KRT15, GLIS3, CEL, AGMO, PRTG, RSAD2, LAMA5, ANO2, SCAMP5, HNF1B, AZGP1, CYGB,
CLU, F8, WNT5B, CYSTM1, FAM171A1, PLA2G10, MOV10L1, TNXB, ABCA3, INPP5J, VPREB3, LRATD1, PARP12, SARM1, CASP4, TMIE, PLPP1, MAP1LC3A, SEC11C, MLYCD, GSTA3, LAMP3, CANX, CASTOR3P, NEURL1,
DOCK8, PLCL2, INSR, CDHR2, IFIT1, OVGP1, MIMS2, H2AC25, ADH7, RIC3, KCND3, PDIA3, SLC25A35, SNX31, ABCA9, KCNK15, KCTD8, ICA1, CD14, IFIT3, TSPAN7, GPRC5B, IL15, PPP2R2B, ADAM22,
RYR1, BCL2L11, ZBTB10, CBFA2T3, CELSR3, SLAMF7, AIFM3, GLS2, STAB1, ZNF99, ESR1, RARB, WARS1, TSPOAP1, BCL6, NTF3, TSLP, GBP2, COL11A2, LY96, NNMT, RELL2, TMEM179B, TREH, MDK,
SLC16A7, CMPK2, FAM3C, CRELD1, VWA2, KCNT2, STRCP1, RAB39B, MXD4, CTNNA3, PTCH1, IL15RA, SLC15A2, DIPK1B, MSH4, NATD1, MECOM, FGF13, GPR176, FAM174B, SMIM22, THNSL2, AXIN2, PDIA4, CCSER1,
NPTX2, LHFPL4, GRIN2A, IGFBP4, GABRP, MSTN, REP15, TMEM52, ACTL10, ZIC2, MLC1, ARHGAP20, HTR2B, RALGPS1, DAGLA, SLC27A2, GNAZ, CHST9, ENGASE, CYB561A3, ARVCF, MAP2, FOXD4L1, PIP5K1B, PALM2AKAP2,
DAB2, KLK6, PDZRN3, FGR, SLCO1B7, ZNF32, SOX21, PRSS23, CD74, ZFAND4, HMOX1, BCL11A, COLGALT2, TOX2, ROBO2, AQP11, LDLRAD1, GPR143, SPATA13, DAPK1, ZNF703, PDE9A, ERICH2, IRF1, EHD3,
ARMH1, PTPRJ, TNFAIP2, ZMYND15, ANXA6, ZNF711, LMO2, CATSPER3, TECTA, NUPR1, RBP1, DEPP1, ZNF208, EPOP, SELENOM, ST3GAL6, NCCRP1, CNTN4, NKX1-2, IP6K3, CGREF1, MANEAL, HS3ST3B1, FOXD4L6, SBSPON,
GDPD1, SRD5A2, ID4, NIPSNAP3B, BST2, ARHGAP6, TNIK, NTNG1, BRSK1, PELI2, CTXN1, UGT2B28, TRABD2B, NIBAN1, FBXO32, TSPAN12, DUOXA2, FGD5, LONRF3, PYGO1, KIT, TAPBPL, TSPAN11, AQP4, KEL,
ANGPT1, MUC4, GLIS2, CEACAM21, CACNA2D1, ZBTB20, NPY1R, BCL2, FRMD8, PCSK5, HLA-DRB1, EBF4, TRAPPC6A, DNAJC12, MCF2L, NEXMIF, NALF2, PAPPA2, ENTREP1, PAK5, CBX6, SOCS3, PHYHIPL, HID1, MB,
BCL2A1, GNB3, TMEM140, CITED2, PDE1A, ATF3, HSD17B2, PANX2, MCOLN3, CXCR2, TNXA, TLE2, CLEC11A, GABRA3, PAPPA, MKX, CCDC60, OLAH, ECE2, GATA6, LRFN1, SLCO1B3, PXYLP1, EGFL6, CADM1,
CASK, RETREG1
